congenital disorder of glycosylation type I
Mus musculus, Alliance of Genome Resources disease annotations

A congenital disorder of glycosylation characterized by under-glycosylated serum glycoproteins.

Identifier: DOID:0050570
Synonyms: congenital disorder of glycosylation type 1
Parent terms: is a congenital disorder of glycosylation
Child terms with annotated genes: developmental and epileptic encephalopathy 36 (1); congenital disorder of glycosylation Ia (6); congenital disorder of glycosylation Iaa (1); congenital disorder of glycosylation Ib (1); congenital disorder of glycosylation Ic (1); congenital disorder of glycosylation Id (1); congenital disorder of glycosylation Ie (1); congenital disorder of glycosylation If (1); congenital disorder of glycosylation Ig (1); congenital disorder of glycosylation Ih (1); congenital disorder of glycosylation Ii (1); congenital disorder of glycosylation Ij (1); congenital disorder of glycosylation Ik (1); congenital disorder of glycosylation Il (1); congenital disorder of glycosylation Im (1); congenital disorder of glycosylation In (1); congenital disorder of glycosylation Ip (1); congenital disorder of glycosylation Iq (1); congenital disorder of glycosylation Ir (1); congenital disorder of glycosylation It (2); congenital disorder of glycosylation Iu (1); congenital disorder of glycosylation Iw (2); congenital disorder of glycosylation Ix (1); congenital disorder of glycosylation Iy (1); congenital disorder of glycosylation Icc (1)
Evidence codes: IEA electronic annotation; TAS traceable author statement

Associated genes (17):
- Alg1 (ALG1 chitobiosyldiphosphodolichol beta-mannosyltransferase): implicated via orthology, IEA based on ALG1 (Sce)
- Dpm1 (dolichyl-phosphate mannosyltransferase subunit 1, catalytic): implicated via orthology, IEA based on dpm1 (Dre)
- Alg9 (ALG9 alpha-1,2-mannosyltransferase): implicated via orthology, IEA based on ALG9 (Sce)
- Dpm2 (dolichyl-phosphate mannosyltransferase subunit 2, regulatory): implicated via orthology, IEA based on dpm1 (Dre)
- Pmm1 (phosphomannomutase 1): implicated via orthology, IEA based on Pmm2 (Dme)
- Dpm3 (dolichyl-phosphate mannosyltransferase polypeptide 3): implicated via orthology, IEA based on DPM3 (Hsa)
- Dhrsx (dehydrogenase/reductase X linked): implicated via orthology, IEA based on DHRSX (Hsa)
- Alg8 (ALG8 alpha-1,3-glucosyltransferase): implicated via orthology, IEA based on ALG8 (Sce)
- Mpi (mannose phosphate isomerase): implicated via orthology, IEA based on mpi (Dre)
- Man2b2 (mannosidase 2, alpha B2): implicated via orthology, IEA based on MAN2B2 (Hsa)
- Alg5 (ALG5 dolichyl-phosphate beta-glucosyltransferase): implicated via orthology, IEA based on ALG5 (Sce)
- Pmm2 (phosphomannomutase 2): implicated, TAS PMID:7884320 | implicated via orthology, IEA based on Pmm2 (Dme), pmm2 (Dre)
- Srd5a3 (steroid 5 alpha-reductase 3): implicated via orthology, IEA based on DFG10 (Sce)
- Alg12 (ALG12 alpha-1,6-mannosyltransferase): implicated via orthology, IEA based on ALG12 (Sce)
- Dolk (dolichol kinase): implicated via orthology, IEA based on SEC59 (Sce)
- Rft1 (RFT1 homolog): implicated via orthology, IEA based on RFT1 (Sce)
- Alg6 (ALG6 alpha-1,3-glucosyltransferase): implicated via orthology, IEA based on ALG6 (Sce)

Shown not to apply (1):
- Mpi : not implicated, TAS (Mpi<Gt(OST90588)Lex>) PMID:16339137

Further genes annotated to more specific terms (18):
Alg11, Alg13, Alg2, Alg3, Ddost, Dpagt1, Igf1, Igf2, Igfals, Igfbp3, Magt1, Mpdu1, Nus1, Pgm1, Pgm5, Ssr4, Stt3a, Stt3b
